AVJL
Caenorhabditis elegans, WormBase anatomy annotations

Neuron, synapses like AVHL/R

Identifier: WBbt:0003847
Parent terms: is a lateral ganglion left neuron; is a head neuron; is a AVJ; is a embryonic cell

Genes expressed here (32):
- add-1 (Adducin-related protein 1;Class II aldolase/adducin N-terminal domain-containing protein): WBPaper00040733
- C33A12.4 (TFIP11): WBPaper00024994
- cam-1 (Tyrosine-protein kinase receptor cam-1): WBPaper00003851 | enriched, WBPaper00061340
- ceh-10 (Homeobox protein ceh-10): WBPaper00002186
- ceh-48 (One cut domain family member): WBPaper00060123 | enriched, WBPaper00061340
- daf-14 (Smad-related protein daf-14): uncertain, WBPaper00003883
- dkf-2 (Serine/threonine-protein kinase dkf-2): WBPaper00035080
- eat-4 (Major facilitator superfamily (MFS) profile domain-containing protein;putative vesicular glutamate transporter eat-4): enriched, WBPaper00065841 | uncertain, WBPaper00003349
- egl-4 (cGMP-dependent protein kinase;cGMP-dependent protein kinase egl-4): WBPaper00005774
- exc-7 (RRM domain-containing protein): WBPaper00058767
- flp-12 (FMRF-Like Peptide): WBPaper00024197; WBPaper00060815
- flp-26 (GGAGEPLAFSPDMLSLRF-amide): WBPaper00060815
- glr-1 (Glutamate receptor 1): WBPaper00002309; WBPaper00060815 | enriched, WBPaper00061340; WBPaper00065841
- glr-4 (GLutamate Receptor family (AMPA)): WBPaper00060815
- hlh-34 (Helix-loop-helix 34): WBPaper00041278; WBPaper00046333; WBPaper00059537; 1 more
- ida-1 (Receptor-type tyrosine-protein phosphatase-like ida-1): WBPaper00004433
- lin-11 (Protein lin-11): WBPaper00004906; WBPaper00050810; WBPaper00060123; 1 more | enriched, WBPaper00061340; WBPaper00065841 | uncertain, WBPaper00003025
- lin-41 (Protein lin-41): WBPaper00061922
- mls-2 (Homeobox protein mls-2): WBPaper00060123 | enriched, WBPaper00061340
- nlg-1 (Carboxylesterase type B domain-containing protein;Neuroligin-1): WBPaper00055922
- pdf-1 (Pigment dispersing factor homolog pdf-1): WBPaper00060815
- rig-1 (neuRonal IGCAM): WBPaper00033047 | enriched, WBPaper00061340
- ser-5 (G-protein coupled receptors family 1 profile domain-containing protein): WBPaper00041278; WBPaper00046333
- srg-25 (Serpentine receptor class gamma): uncertain, WBPaper00053510
- srx-113 (7TM GPCR serpentine receptor class x (Srx) domain-containing protein): uncertain, WBPaper00060815
- srx-3 (7TM GPCR serpentine receptor class x (Srx) domain-containing protein): WBPaper00053510
- tab-1 (Homeobox domain-containing protein): WBPaper00023035; WBPaper00060815
- unc-103 (Cyclic nucleotide-binding domain-containing protein;Potassium voltage-gated channel unc-103): WBPaper00005799
- unc-30 (Homeobox domain-containing protein;Homeobox protein unc-30): WBPaper00060123 | enriched, WBPaper00061340
- unc-42 (Homeobox protein unc-42): WBPaper00003555; WBPaper00061549 | enriched, WBPaper00061340
- xdh-1 (xanthine dehydrogenase): WBPaper00059258
- zfh-2 (Zinc Finger and Homeobox;Zinc finger homeobox protein 4;Zinc finger protein): WBPaper00060123 | enriched, WBPaper00065841

Genes expressed here: WBPaper00034741 (6):
che-7, inx-12, unc-7, inx-18, inx-8, unc-9

Genes expressed here: WBPaper00060123 (12):
ceh-74, ceh-88, ceh-100, ceh-30, ceh-82, ceh-38, zag-1, ceh-39, ceh-41, ceh-58, ceh-21, ceh-44

Genes expressed here: enriched, WBPaper00061340 (282):
cpx-1, F35B12.10, ccch-5, F20D6.8, nssp-48, nlp-4, max-1, cgr-1, C38D9.2, lad-2, K11H3.4, ZC449.4, gopc-1, Y71F9B.13, col-129, frpr-5, gst-40, gpc-2, lron-3, Y66D12A.16, C35E7.6, ben-1, C09F5.3, fozi-1, ptp-3,
aat-4, ppm-1.H, sem-4, nssp-1, daam-1, C40A11.7, T22G5.3, nssp-19, ubql-1, F10E7.9, rig-5, F29A7.4, F07A5.4, C14A11.9, tba-1, H10D18.1, nssp-84, imph-1, oxy-5, calf-1, fmi-1, nmtn-1, unc-104, tppp-1, maph-1.1,
nlr-1, ZC487.1, M176.5, fbxa-179, T23F2.2, jkk-1, D2023.3, R09H10.6, rabi-1, aex-3, snf-1, gpa-2, sto-6, F54E4.3, C14B4.2, F13E9.11, ubh-1, C44H9.6, K09F5.6, ints-8, C05E11.3, rbf-1, unc-76, Y59C2A.1, cank-26,
nssp-2, slc-17.1, unc-69, eva-1, T23F2.3, F13A2.10, F58E2.3, npr-23, K09E9.4, C06E1.9, fecl-1, arl-1, F22E5.2, ZK54.3, chdp-1, shc-2, arrd-2, spp-24, lin-31, acr-14, cfi-1, Y54E10BL.3, pud-4, K08C9.5, C35C5.10,
T14B4.9, glb-10, nlf-1, F39B2.3, abhd-5.2, F40G12.2, sbt-1, unc-38, nssp-30, mboa-3, cmd-1, M01G12.9, ric-19, R04E5.7, C54D2.6, coq-3, sol-2, gtl-1, Y94H6A.12, casy-1, K02D3.1, pag-3, tbc-16, cutl-15, Y116F11A.3,
ZK867.2, frm-1, srh-48, C05D12.4, C26B9.6, C14A11.5, Y43B11AL.1, ztf-15, F37A8.5, T13F2.6, vhp-1, F46B6.2, D1081.4, gpa-7, unc-17, hot-4, C29H12.6, F20H11.4, T02E9.5, D1086.3, ccdc-149, F32B5.2, npr-26, F10E7.1, jip-1,
eat-5, srh-147, F46H5.5, his-35, sod-5, Y54G2A.26, F28E10.1, F47G9.6, F09G8.5, C09F5.1, T19D12.6, nep-26, fbxa-156, F08G12.5, C40H5.2, acr-12, pbo-4, F02C12.3, W07A12.8, Y73F8A.5, ppk-2, nlp-67, F09F7.5, ceh-12, lin-2,
T23F2.4, Y60A3A.24, pqn-18, pghm-1, his-41, cdd-2, mab-20, srz-24, T23F2.5, C50H2.13, sdz-32, taf-6.2, bcmo-1, C07G1.15, neto-1, gtnt-52, T10B5.4, pacs-1, tag-180, sipa-1, ZK742.6, unc-53, T28D6.4, pod-1, lron-13,
syd-1, C05C12.1, atic-1, mdl-1, magu-3, C13G5.2, Y59A8B.21, F33A8.7, gpr-158, cln-3.2, ift-43, M02A10.1, ebp-2, C52B9.10, lon-2, ppw-2, egl-21, srd-33, ZC334.7, Y48C3A.18, arrd-4, dgk-5, Y51H4A.938, Y57E12AL.2, W05H12.1,
sax-3, B0491.6, T18D3.9, Y92H12BM.1, mkk-4, ZK1010.10, T04F8.9, cyp-13A11, dhs-12, F44F4.15, marc-4, F56A8.8, K09C8.9, E02A10.3, F45E12.6, acy-4, lips-1, stg-2, T22B2.1, bath-30, plc-1, sue-1, C32B5.13, F53G12.9, nrsn-1,
cdh-4, aak-2, F29G6.1, ncs-6, Y17G7B.22, glr-7, acy-1, rpy-1, twk-40, smp-1, Y57G11C.22, sma-10, mec-12, lido-4, glb-15, Y110A2AL.4, abu-10, vab-1, Y113G7B.11, Y47A7.2, F08F3.1, B0286.1, D1079.1, sad-1, ZC443.4,
T14G11.1, let-99, W01C8.1, inpp-1, F32A7.8, lec-3, nex-1

Genes expressed here: enriched, WBPaper00061340; WBPaper00065841 (10):
- cal-2 (EF-hand domain-containing protein)
- F32D1.3 (TPR_REGION domain-containing protein;dolichyl-phosphate-mannose--protein mannosyltransferase)
- F55D10.4 (G_PROTEIN_RECEP_F1_2 domain-containing protein)
- glb-33 (G-protein coupled receptors family 1 profile domain-containing protein)
- glr-2 (Glutamate receptor 2)
- K11H12.9 (Protein kinase domain-containing protein)
- qui-1 (Protein qui-1)
- rga-6 (Rho-GAP domain-containing protein)
- sol-1 (Suppressor of lurcher protein 1)
- Y106G6G.2 (SEC7 domain-containing protein)

Genes expressed here: enriched, WBPaper00065841 (186):
abt-5, acc-3, acdh-6, ace-3, ace-4, acr-15, acr-17, acr-3, acr-6, acy-2, adt-1, aex-2, agr-1, arrd-15, bug-1, C02D5.2, C04E6.5, C09E7.10, C16B8.2, C36A4.12, C51E3.6, C54D10.5, cah-2, cat-1, ceh-22,
ceh-27, ceh-62, cex-1, cex-2, ckr-2, col-153, col-89, cpna-5, cul-5, cut-3, D1022.9, daf-37, dmd-5, dmsr-4, dmsr-7, dmsr-8, dop-1, dop-2, dop-6, dpf-1, efn-2, F09E10.6, F09E10.7, F13D11.3, F14B4.1,
F16G10.15, F19C6.3, F21D12.3, F23H12.7, F36D4.4, F36H9.5, F46A8.1, F46A8.11, F46A8.9, F46B6.9, F46F3.3, F48C5.2, F53A2.1, F53B7.4, F55D12.2, F58H1.7, F59B8.1, fbxa-182, fbxa-4, fbxa-42, fbxc-34, flp-18, flp-19, flp-28, flp-7,
frpr-14, frpr-21, frpr-6, gar-1, gar-2, gcy-13, gcy-22, gei-1, glb-29, glb-6, glr-5, gpa-18, grd-9, grl-14, grl-23, H35B03.1, igeg-2, ins-22, inx-2, irk-2, K01C8.2, K02E7.6, klp-4, kqt-3, kvs-1,
kvs-2, kvs-3, lgc-1, lgc-10, lgc-31, lgc-40, lgc-47, lgc-58, linc-146, lron-11, lron-15, lurp-1, M05D6.10, M7.12, maf-1, mgl-2, mod-1, mtcl-1, ncs-5, nlp-11, nlp-13, nlp-40, nlp-41, nlp-45, nlp-48,
nlp-52, nlp-57, nmr-1, nmr-2, npr-13, npr-15, npr-19, npr-32, npr-40, nssp-33, nssp-64, nssp-77, nssp-82, ntr-2, ocr-2, oct-1, odr-2, oig-4, pdfr-1, pept-3, pkc-2, pnc-2, pqn-63, ptrg-1, R07B1.11,
R12G8.1, rig-4, ser-3, ser-4, shl-1, snet-1, sprr-2, srz-45, sssh-1, stg-1, T01G1.2, T03D8.6, T06F4.1, T20B3.14, T25B6.4, tbc-8, tdc-1, tkr-2, tmem-138, trp-1, tsp-9, tub-1, tyra-2, ugt-50, unc-77,
xtr-1, Y22D7AR.12, Y37F4.1, Y50D4B.2, Y6B3B.7, Y73B6A.1, zig-8, ZK353.10, ZK353.4, ZK721.3, ZK856.4
